Organism: Drosophila melanogaster
Source: Gene Ontology annotations
Aspect: cellular component
Evidence codes: IBA biological aspect of ancestor; IDA direct assay; IEA electronic annotation; IMP mutant phenotype; ISS sequence or structural similarity; NAS non-traceable author statement

Genes annotated directly (11):
- Csl4 (Csl4): part of, IDA PMID:12483225; NAS PMID:26389589; IEA
- Dis3 (Dis3): part of, IDA PMID:12483225; NAS PMID:26389589
- Mtr3 (Mtr3): part of, IDA PMID:12483225; NAS PMID:26389589
- Rrp4 (Rrp4): part of, IMP PMID:12483225; NAS PMID:26389589; IEA
- Rrp40 (Ribosomal RNA processing 40): part of, IDA PMID:12483225; NAS PMID:26389589; IMP PMID:32645003; IEA
- Rrp42 (Rrp42): part of, IDA PMID:12483225; NAS PMID:26389589
- Rrp45 (Rrp45): part of, IDA PMID:12483225; NAS PMID:26389589; IEA; ISS PMID:12490954
- Rrp46 (Rrp46): part of, IDA PMID:12483225; NAS PMID:26389589
- Rrp47 (Ribosomal RNA processing 47): part of, IDA PMID:12483225; IBA
- Rrp6 (Rrp6): part of, NAS PMID:26389589; IEA
- Ski6 (Ski6): part of, IDA PMID:12483225; NAS PMID:26389589

GO term: exosome (RNase complex)
A ribonuclease complex that has 3-prime to 5-prime exoribonuclease activity and possibly endoribonuclease activity, producing 5-prime-phosphomonoesters. Participates in a multitude of cellular RNA processing and degradation events preventing nuclear export and/or translation of aberrant RNAs. Restricted to processing linear and circular single-stranded RNAs (ssRNA) only. RNAs with complex secondary structures may have to be unwound or pre-processed by co-factors prior to entering the complex, esp if the 3-prime end is structured.
Identifier: GO:0000178
Synonyms: exosome (ribonucleasease complex); exosome multienzyme ribonuclease complex
Parent terms: is a exoribonuclease complex; part of intracellular anatomical structure
Child terms with annotated genes: nuclear exosome (RNase complex) (10); cytoplasmic exosome (RNase complex) (9)
